# secondary active transmembrane transporter activity

Organism: Mus musculus
Source: Gene Ontology annotations
Aspect: molecular function
Evidence codes: IBA biological aspect of ancestor; IDA direct assay; IEA electronic annotation; ISO sequence orthology; ISS sequence or structural similarity

Enables the transfer of a solute from one side of a membrane to the other, up its concentration gradient. The transporter binds the solute and undergoes a series of conformational changes. Transport works equally well in either direction and is driven by a chemiosmotic source of energy, not direct ATP coupling. Secondary active transporters include symporters and antiporters.

Genes annotated directly (7):
- Slc22a6 (solute carrier family 22 (organic anion transporter), member 6): enables, ISS; IBA; ISO
- Slc22a7 (solute carrier family 22 (organic anion transporter), member 7): enables, ISS; ISO
- Slc25a10 (solute carrier family 25 (mitochondrial carrier, dicarboxylate transporter), member 10): enables, IDA PMID:10567211
- Slc25a16 (solute carrier family 25 (mitochondrial carrier, Graves disease autoantigen), member 16): enables, ISO (part of coenzyme A biosynthetic process; occurs in mitochondrial inner membrane) PMID:11158296
- Slc25a42 (solute carrier family 25, member 42): enables, ISO (occurs in mitochondrial inner membrane) PMID:19429682
- Slco1b2 (solute carrier organic anion transporter family, member 1b2): enables, IBA; ISO (part of bilirubin transport; occurs in plasma membrane) PMID:19419973
- Slco2b1 (solute carrier organic anion transporter family, member 2b1): enables, IBA; ISO

Genes annotated directly: enables, IEA (4):
Slc4a10, Slc4a7, Slc4a8, Slc4a1

Genes annotated directly: enables, IBA (12):
Slco1a1, Slco1a4, Slco1a5, Slco1a6, Slco1a7, Slco1a8, Slco1c1, Slco2a1, Slco3a1, Slco4c1, Slco5a1, Slco6c1

Genes annotated directly: enables, ISO (6):
- Slc22a19 (solute carrier family 22 (organic anion transporter), member 19)
- Slc22a26 (solute carrier family 22 (organic cation transporter), member 26)
- Slc22a27 (solute carrier family 22, member 27)
- Slc22a28 (solute carrier family 22, member 28)
- Slc22a29 (solute carrier family 22. member 29)
- Slc22a30 (solute carrier family 22, member 30)

Further genes annotated to more specific terms (235):
Ank, Cdh17, Chp1, Chp2, Clcn3, Clcn4, Clcn7, Ctns, Ghitm, Gprasp3, Letm1, Mcu, Mfsd1, Mfsd12, Mfsd2a, Mfsd2b, Slc10a1, Slc10a2, Slc10a3, Slc10a4, Slc10a5, Slc10a6, Slc11a1, Slc11a2, Slc12a1,
Slc12a2, Slc12a3, Slc12a4, Slc12a5, Slc12a6, Slc12a7, Slc12a8, Slc12a9, Slc13a1, Slc13a2, Slc13a3, Slc13a4, Slc13a5, Slc15a1, Slc15a2, Slc15a4, Slc16a1, Slc16a10, Slc16a12, Slc16a2, Slc16a3, Slc16a7, Slc17a1, Slc17a2, Slc17a3,
Slc17a4, Slc17a5, Slc17a6, Slc17a7, Slc17a8, Slc17a9, Slc18a1, Slc18a2, Slc18a3, Slc18b1, Slc19a1, Slc1a1, Slc1a2, Slc1a3, Slc1a4, Slc1a5, Slc1a6, Slc1a7, Slc20a1, Slc20a2, Slc22a1, Slc22a3, Slc22a8, Slc23a1, Slc23a2,
Slc24a1, Slc24a2, Slc24a3, Slc24a4, Slc24a5, Slc25a1, Slc25a11, Slc25a12, Slc25a13, Slc25a14, Slc25a15, Slc25a18, Slc25a2, Slc25a20, Slc25a22, Slc25a23, Slc25a24, Slc25a25, Slc25a26, Slc25a29, Slc25a3, Slc25a30, Slc25a31, Slc25a4, Slc25a41,
Slc25a5, Slc26a1, Slc26a11, Slc26a2, Slc26a3, Slc26a4, Slc26a5, Slc26a6, Slc26a7, Slc26a8, Slc26a9, Slc28a1, Slc28a2, Slc28a2b, Slc28a3, Slc29a1, Slc2a13, Slc2a4, Slc2a8, Slc30a1, Slc30a10, Slc30a2, Slc30a3, Slc30a5, Slc30a8,
Slc30a9, Slc32a1, Slc34a1, Slc34a2, Slc34a3, Slc35a1, Slc35b1, Slc35c1, Slc35d1, Slc35d2, Slc35d3, Slc35e1, Slc35e2, Slc35e3, Slc35e4, Slc35h1, Slc36a1, Slc36a2, Slc36a3, Slc37a1, Slc37a2, Slc37a4, Slc38a1, Slc38a2, Slc38a3,
Slc38a4, Slc38a5, Slc38a7, Slc39a10, Slc39a12, Slc39a14, Slc39a4, Slc39a5, Slc39a6, Slc39a8, Slc41a1, Slc41a3, Slc45a1, Slc45a2, Slc45a3, Slc45a4, Slc46a1, Slc47a1, Slc47a2, Slc4a11, Slc4a2, Slc4a3, Slc4a4, Slc4a5, Slc4a9,
Slc5a1, Slc5a10, Slc5a11, Slc5a12, Slc5a2, Slc5a3, Slc5a4a, Slc5a4b, Slc5a5, Slc5a6, Slc5a7, Slc5a8, Slc5a9, Slc60a2c, Slc6a1, Slc6a11, Slc6a12, Slc6a13, Slc6a14, Slc6a15, Slc6a17, Slc6a18, Slc6a19, Slc6a2, Slc6a20a,
Slc6a20b, Slc6a3, Slc6a4, Slc6a5, Slc6a6, Slc6a7, Slc6a8, Slc6a9, Slc7a11, Slc7a5, Slc7a6, Slc7a8, Slc7a9, Slc8a1, Slc8a2, Slc8a3, Slc8b1, Slc9a1, Slc9a2, Slc9a3, Slc9a4, Slc9a5, Slc9a6, Slc9a7, Slc9a8,
Slc9a9, Slc9b1, Slc9b2, Slc9c1, Slc9d1, Slco4a1, Spns1, Tmem65, Ucp2, Xpr1

Identifier: GO:0015291
Synonyms: coupled carrier; electrochemical potential-driven transporter activity; porter activity; porters; secondary carrier-type facilitators
Parent terms: is a active transmembrane transporter activity
Child terms with annotated genes: phosphate transmembrane transporter activity (24); tricarboxylate secondary active transmembrane transporter activity (1); proton-dependent oligopeptide secondary active transmembrane transporter activity (2); secondary active sulfate transmembrane transporter activity (11); uniporter activity (10); symporter activity (128); antiporter activity (116); thyroid hormone transmembrane transporter activity (8); secondary active monocarboxylate transmembrane transporter activity (17)
